Organism: Homo sapiens
Source: Enrichr library GWAS Catalog 2025
Set type: genes mapped to variants associated with a trait
Resource: https://www.ebi.ac.uk/gwas

Genes (320):
ERGIC3, CEP135, ISX, KDR, APOL5, NFE2, GRB14, INCENP, DLD, NAP1L5, GYPA, GGT7, ACSS2, EFCAB12, TP53INP2, ECHDC1, TMEM165, RAB24, SETD9, MKLN1, CAND2, FAM13A, EEF1G, ADAMTS9, HOXC9,
LOXL2, TRPA1, SNRNP35, ATF7, COPG1, HERC6, ZNF664, GPRIN3, CPNE1, NKX2-6, KLF14, ARL3, HNRNPA2B1, GPR22, MSC, MRPL4, PKD1L2, RPS6KA5, TIGD2, PDCL2, SLC29A1, GSS, CPA5, RFLNA, SCGB1D4,
TRPC4AP, NKX3-1, SLC30A10, MYH7B, F13A1, POLR2G, SCGB1D1, HERC5, APOL6, DUS4L, WBP1L, CCDC88C, UNC5A, SACK1C, RAF1, CALCOCO1, SLC2A10, PDLIM7, TIMP4, TMED9, RILPL1, H1-8, RSPH9, DNAH10, DOK3,
GTPBP2, SLC25A37, RBM12, MB, GTF2H3, BBS4, EML3, PPP4R3A, XPO5, CENPN, EYA2, SLC26A4, MAP3K12, MTA2, COPG2, ABCB5, CSKMT, HMCES, MACC1, MCM5, ST7, MBD4, PLXND1, TRIM8, LY86,
FGFR4, CTTNBP2, EXOC1, MTCL3, TMEM63B, ZNF334, EDEM2, STX5, ANAPC10, TRH, GAN, GPR84, TXLNB, ATP5MC2, ITGA5, TMEM223, PYURF, PFN3, PITX3, MAD2L1BP, PRRX1, RSPO3, ACTR1A, CBX5, NCOR2,
CATSPERB, LYPLAL1, AHNAK, VEGFA, ZEB1, UBXN1, FBXL15, HOXC4, ASRGL1, PRICKLE2, IFT122, BCAP29, PLCG2, HMGXB4, HSD17B4, UIMC1, RASD2, TSEN2, KIF5B, RILPL2, DTWD2, RPL32, SLC26A3, HMOX1, HOXC6,
BPNT1, RREB1, SCN3A, BHLHE41, ATMIN, MXD3, HOXC12, NCOA6, CCDC92, MRPS18A, RGS14, ELOVL3, PCBP2, CMC2, RHO, COPZ1, CYP17A1, NPFF, ISY1, SLC34A1, PIGU, B3GAT3, ATP6V0A2, F12, TJAP1,
HCN4, TP53RK, CAPZA2, GORAB, NFE2L3, MKRN2, HNRNPA1, SPAG4, NMU, CFTR, TAF6L, TTC7B, KIFAP3, CNBP, POLR1C, AS3MT, KIAA0408, SSPN, CPA1, PSD, LMAN2, BSCL2, EPRS1, TOM1, DLK2,
GBF1, HOXC10, KCNJ16, TSGA13, FAM170A, EIF6, LRRN4CL, SRD5A3, SCGB2A1, TUT1, TMEM40, GPR68, FAM193B, NPTN, EYA1, GCSH, ITPR2, SP8, HOXC5, SLC13A3, ANKRD55, COG5, SMUG1, NTMT2, TTC9C,
SCGB1D2, SLC38A11, H1-10, MET, PROCR, GDF5, GANAB, HECA, MEIS1, ASZ1, MEST, CBX3, HOXC11, CUEDC2, PPARG, CRIP3, WDR74, FAM153A, SNX10, DGLUCY, IQSEC1, INTS5, MAP3K1, TCTN2, TMCC1,
COBLL1, B4GALT7, KCNJ2, ROM1, ABRACL, NSD1, DBN1, SCGB1A1, MMP24, ZNF385A, HK3, SGCZ, TNFAIP8, UQCC3, RBFOX2, CEP250, CMIP, UQCC1, CEP41, TMEM179B, RASSF8, CLOCK, SLC35B2, POLH, STC1,
DDX41, ZNF346, SFXN2, OCSTAMP, CBLL1, GNG3, CHMP7, RAB43, REC114, PNPLA8, EIF2B1, NFKB2, R3HCC1, ADPGK, NXF1, SUFU, YIPF3, PRR7, BCO1, HERC3, ZBTB3, GRK6, RNF146, LAMB4, ABCA4,
HOXC13, SLC22A7, SYN2, ZNF318, ZMYND8, HOXC8, DMXL1, PIGY, SCGB2A2, TMED2, ALG1L2, ABCE1, HSP90AB1, NRCAM, CPA4, TARBP2, MIER3, CAPN11, LRRC73, DDX55

Gene list: WAIST-TO-HIP RATIO ADJUSTED FOR BMI X SEX X AGE INTERACTION (4DF TEST)
